Organism: Homo sapiens
Source: miEAA, miRBase Seed family mature

microRNAs (1):
hsa-miR-1279

microRNA set: CAUAUUG
